GO term: L-alanine catabolic process
Species: Aspergillus nidulans FGSC A4
Database: Gene Ontology annotations
Description: The chemical reactions and pathways resulting in the breakdown of L-alanine.
Identifier: GO:0042853
Synonyms: L-alanine breakdown; L-alanine catabolism; L-alanine degradation
Parent terms: is a amino acid catabolic process; is a proteinogenic amino acid catabolic process
Aspect: biological process
Evidence codes: IEA electronic annotation

Genes annotated directly (1):
- ANIA_01923 (putative alanine aminotransferase): involved in, IEA
